Compounds and their targets, DrugCentral
Organism: Clostridioides difficile

bezlotoxumab: Toxin B (toxB; antibody binding; mechanism of action; pKd 9; enzyme)
